coumarin CTD 00001428
Homo sapiens, Enrichr library DSigDB

Set type: genes related to a drug: targets, kinase assay hits, perturbation signatures and literature links
Resource: http://tanlab.ucdenver.edu/DSigDB/DSigDBv1.0/

Genes (20):
CYP2C19, HSD17B1, CYP2A13, PARP1, CYP2C9, BCL2, MGP, BAX, CYP1A2, CYP3A4, VKORC1, CA2, F9, CYP2D6, NFE2L2, ESR1, CA1, CYP2A6, NR1I2, CYP2A
